leukocyte chemotaxis
Canis lupus familiaris, Gene Ontology annotations

The movement of a leukocyte in response to an external stimulus.

Identifier: GO:0030595
Synonyms: immune cell chemotaxis; leucocyte chemotaxis
Parent terms: is a leukocyte migration; is a cell chemotaxis
Child terms with annotated genes: leukocyte chemotaxis involved in inflammatory response (3); dendritic cell chemotaxis (4); monocyte chemotaxis (11); mast cell chemotaxis (1); macrophage chemotaxis (6); lymphocyte chemotaxis (17); granulocyte chemotaxis (45)
Aspect: biological process
Evidence codes: IBA biological aspect of ancestor; IEA electronic annotation

Genes annotated directly (1):
- GPR183 (G protein-coupled receptor 183): involved in, IBA; IEA

Genes annotated directly: involved in, IEA (4):
CX3CR1 CXCL17 GPR25 IL16

Further genes annotated to more specific terms (67):
- CCL22 (C-C motif chemokine ligand 22)
- CX3CL1 (C-X3-C motif chemokine ligand 1)
- CCR7 (C-C motif chemokine receptor 7)
- JAML (junction adhesion molecule like)
- SLC12A2 (solute carrier family 12 member 2)
- AGTR1 (angiotensin II receptor type 1)
- SYK (spleen associated tyrosine kinase)
- CCL1 (C-C motif chemokine ligand 1)
- CCL5 (C-C motif chemokine ligand 5)
- CXCL11 (C-X-C motif chemokine ligand 11)
- EDNRB (endothelin receptor type B)
- CXCL16 (C-X-C motif chemokine ligand 16)
- CORO1C (coronin 1C)
- ADGRE2 (adhesion G protein-coupled receptor E2)
- CXCL8 (C-X-C motif chemokine ligand 8)
- A0A8I3SA57
- FFAR2 (free fatty acid receptor 2)
- CCL4 (chemokine (C-C motif) ligand 4)
- LOC106557449 (alveolar macrophage chemotactic factor-like)
- CCL26 (C-C motif chemokine ligand 26)
- GBF1 (golgi brefeldin A resistant guanine nucleotide exchange factor 1)
- CXCL13 (C-X-C motif chemokine ligand 13)
- LOC480601 (regakine-1-like)
- TAFA4 (TAFA chemokine like family member 4)
- TREM1 (triggering receptor expressed on myeloid cells 1)
- CCL16 (C-C motif chemokine ligand 16)
- FLT1 (fms related receptor tyrosine kinase 1)
- PDGFB (platelet derived growth factor subunit B)
- CCR2 (C-C motif chemokine receptor 2)
- AGTR2 (angiotensin II receptor type 2)
- PLEC (plectin)
- CCL25 (C-C motif chemokine ligand 25)
- CXCL10 (C-X-C motif chemokine ligand 10)
- CCL21 (C-C motif chemokine ligand 21)
- CCL7 (C-C motif chemokine ligand 7)
- ALOX5 (arachidonate 5-lipoxygenase)
- FCER1G (Fc epsilon receptor Ig)
- HSD3B7 (hydroxy-delta-5-steroid dehydrogenase, 3 beta- and steroid delta-isomerase 7)
- CXCR2 (C-X-C motif chemokine receptor 2)
- CCR1 (chemokine (C-C motif) receptor 1)
- GPR15LG (G protein-coupled receptor 15 ligand)
- GAS6 (growth arrest specific 6)
- KIT (KIT proto-oncogene, receptor tyrosine kinase)
- A0A8I3MUT0
- SRP54 (signal recognition particle 54)
- CCL3 (chemokine (C-C motif) ligand 3)
- CKLF (chemokine like factor)
- PPBP (pro-platelet basic protein (chemokine (C-X-C motif) ligand 7))
- CCL2 (C-C motif chemokine ligand 2)
- CCL24 (C-C motif chemokine ligand 24)
- SLAMF8 (SLAM family member 8)
- PTPRO (protein tyrosine phosphatase receptor type O)
- LOC119881359 (nuclear pore-associated protein 1-like)
- CXADR (CXADR Ig-like cell adhesion molecule)
- CCL28 (C-C motif chemokine ligand 28)
- ITGB2 (integrin subunit beta 2)
- CTSG (cathepsin G)
- MSMP (microseminoprotein, prostate associated)
- CCL13 (chemokine (C-C motif) ligand 13)
- PIKFYVE (phosphoinositide kinase, FYVE-type zinc finger containing)
- S100A9 (S100 calcium binding protein A9)
- LGALS3 (galectin 3)
- ANXA1 (annexin A1)
- SCG2 (secretogranin II)
- CCL19 (C-C motif chemokine ligand 19)
- CCL8 (C-C motif chemokine ligand 8)
- A0A8I3N5L4
